Mouse 343 L6b CTX
Mus musculus, Enrichr library Allen Brain Atlas 10x scRNA 2021

Set type: marker genes of a cell type
Resource: https://portal.brain-map.org/

Up-regulated or higher (87):
- Dip2a (disco interacting protein 2 homolog A)
- Cldnd1 (claudin domain containing 1)
- Pdgfc (platelet-derived growth factor, C polypeptide)
- Chrna4 (cholinergic receptor, nicotinic, alpha polypeptide 4)
- Fhl2 (four and a half LIM domains 2)
- Gm35040 (predicted gene, 35040)
- Cdon (cell adhesion associated, oncogene regulated)
- Sfxn3 (sideroflexin 3)
- Bcl2l1 (BCL2-like 1)
- Uri1 (URI1, prefoldin-like chaperone)
- Tmem151b (transmembrane protein 151B)
- Ddit3 (DNA-damage inducible transcript 3)
- Lrp8 (low density lipoprotein receptor-related protein 8, apolipoprotein e receptor)
- Rnf169 (ring finger protein 169)
- Hipk2 (homeodomain interacting protein kinase 2)
- Slitrk1 (SLIT and NTRK-like family, member 1)
- Brd9 (bromodomain containing 9)
- Fbxo21 (F-box protein 21)
- Csnk2a2 (casein kinase 2, alpha prime polypeptide)
- Clpb (ClpB caseinolytic peptidase B)
- Mphosph8 (M-phase phosphoprotein 8)
- Grk3 (G protein-coupled receptor kinase 3)
- Gng4 (guanine nucleotide binding protein (G protein), gamma 4)
- Yap1 (yes-associated protein 1)
- Osbpl10 (oxysterol binding protein-like 10)
- Emc3 (ER membrane protein complex subunit 3)
- Mark1 (MAP/microtubule affinity regulating kinase 1)
- Tmod1 (tropomodulin 1)
- Cdh18 (cadherin 18)
- Zfyve28 (zinc finger, FYVE domain containing 28)
- Gfra4 (glial cell line derived neurotrophic factor family receptor alpha 4)
- Lysmd2 (LysM, putative peptidoglycan-binding, domain containing 2)
- Uap1 (UDP-N-acetylglucosamine pyrophosphorylase 1)
- Lrrtm2 (leucine rich repeat transmembrane neuronal 2)
- A630089N07Rik (RIKEN cDNA A630089N07 gene)
- Cep20 (centrosomal protein 20)
- Cyth3 (cytohesin 3)
- Rundc1 (RUN domain containing 1)
- Ccz1 (CCZ1 vacuolar protein trafficking and biogenesis associated)
- Kcnk1 (potassium channel, subfamily K, member 1)
- P4ha1 (procollagen-proline, 2-oxoglutarate 4-dioxygenase (proline 4-hydroxylase), alpha 1 polypeptide)
- Fam76a (family with sequence similarity 76, member A)
- Slc16a10 (solute carrier family 16 (monocarboxylic acid transporters), member 10)
- Epop (elongin BC and polycomb repressive complex 2 associated protein)
- Tmem121b (transmembrane protein 121B)
- Desi2 (desumoylating isopeptidase 2)
- Gng12 (guanine nucleotide binding protein (G protein), gamma 12)
- Ptp4a3 (protein tyrosine phosphatase 4a3)
- Zfp950 (zinc finger protein 950)
- Epn2 (epsin 2)
- Nup210 (nucleoporin 210)
- Focad (focadhesin)
- Gcc2 (GRIP and coiled-coil domain containing 2)
- Tmem158 (transmembrane protein 158)
- Tlcd4 (TLC domain containing 4)
- Prrt3 (proline-rich transmembrane protein 3)
- Grk2 (G protein-coupled receptor kinase 2)
- Nhsl2 (NHS like 2)
- Stx4a (syntaxin 4A (placental))
- Cyb5a (cytochrome b5 type A (microsomal))
- Map3k10 (mitogen-activated protein kinase kinase kinase 10)
- Lyst (lysosomal trafficking regulator)
- Zmiz2 (zinc finger, MIZ-type containing 2)
- 4833439L19Rik (RIKEN cDNA 4833439L19 gene)
- Pakap (paralemmin A kinase anchor protein)
- Fstl1 (follistatin-like 1)
- Rab8b (RAB8B, member RAS oncogene family)
- Inpp5a (inositol polyphosphate-5-phosphatase A)
- Kif13b (kinesin family member 13B)
- Gadd45a (growth arrest and DNA-damage-inducible 45 alpha)
- Fbxl15 (F-box and leucine-rich repeat protein 15)
- Mettl9 (methyltransferase like 9)
- Irf2bpl (interferon regulatory factor 2 binding protein-like)
- Rab5if (RAB5 interacting factor)
- Emx1 (empty spiracles homeobox 1)
- Arhgef3 (Rho guanine nucleotide exchange factor 3)
- Hivep1 (human immunodeficiency virus type I enhancer binding protein 1)
- Pmepa1 (prostate transmembrane protein, androgen induced 1)
- Pou6f2 (POU domain, class 6, transcription factor 2)
- Oprm1 (opioid receptor, mu 1)
- Arpc3 (actin related protein 2/3 complex, subunit 3)
- Pde1b (phosphodiesterase 1B, Ca2+-calmodulin dependent)
- Fads1 (fatty acid desaturase 1)
- Sfxn5 (sideroflexin 5)
- Arid4a (AT-rich interaction domain 4A)
- Stard10 (StAR related lipid transfer domain containing 10)
- Lrrc8c (leucine rich repeat containing 8 family, member C)

Down-regulated or lower (10):
Entrep2, Lingo2, Tcf4, Cadm1, Kctd16, Edil3, Nebl, Pnma8b, Rasgrf1, Frmd5
